Organism: Homo sapiens
Source: Harmonizome dataset GO Cellular Component Annotations
Set type: cellular component
Association: gene-cellular component associations from curated gene annotations
Measurement: association by literature curation

Genes (16):
CA4, CD59, EFNA5, FOLR1, FOLR2, GGT1, GGT5, GGT6, GGT7, GGTLC1, GGTLC2, GP1BA, GPIHBP1, HYAL2, PKHD1, THY1

Gene set: anchored component of external side of plasma membrane
The component of the plasma membrane consisting of the gene products that are tethered to the external side of the membrane only by a covalently attached anchor, such as a lipid group embedded in the membrane. Gene products with peptide sequences that are embedded in the membrane are excluded from this grouping. (Gene Ontology, GO_0031362)
Link: http://amigo.geneontology.org/amigo/term/GO:0031362
